Gene list: hsa-miR-3150a-5p
Species: Homo sapiens
Database: Harmonizome dataset TargetScan Predicted Conserved microRNA Targets
Link: http://www.targetscan.org/cgi-bin/targetscan/vert_70/targetscan.cgi?mirg=hsa-miR-3150a-5p
Set type: microRNA
Association: target gene-microRNA associations predicted using conserved miRNA seed sequences
Measurement: association by computational motif search

Genes (27):
- BUB3 (BUB3 mitotic checkpoint protein)
- ERLEC1 (endoplasmic reticulum lectin 1)
- ZC3H12C (zinc finger CCCH-type containing 12C)
- GNA13 (G protein subunit alpha 13)
- NSG1 (neuronal vesicle trafficking associated 1)
- PRDM16 (PR/SET domain 16)
- AHDC1 (AT-hook DNA binding motif containing 1)
- THRA (thyroid hormone receptor alpha)
- HELZ (helicase with zinc finger)
- CCDC6 (coiled-coil domain containing 6)
- KDM6B (lysine demethylase 6B)
- C15orf32 (chromosome 15 putative open reading frame 32)
- NOS1 (nitric oxide synthase 1)
- CNTNAP2 (contactin associated protein 2)
- NETO1 (neuropilin and tolloid like 1)
- PSEN1 (presenilin 1)
- SPATS2L (spermatogenesis associated serine rich 2 like)
- RPP30 (ribonuclease P/MRP subunit p30)
- SMG1 (SMG1 nonsense mediated mRNA decay associated PI3K related kinase)
- CRISPLD2 (cysteine rich secretory protein LCCL domain containing 2)
- PPTC7 (protein phosphatase targeting COQ7)
- ZNF280B (zinc finger protein 280B)
- DCX (doublecortin)
- KPNA4 (karyopherin subunit alpha 4)
- TRABD2B (TraB domain containing 2B)
- RBM8A (RNA binding motif protein 8A)
- MTMR3 (myotubularin related protein 3)
